Tryptophan iModulon
Escherichia coli K-12 MG1655, iModulonDB, dataset precise278

Regulator: L-tryptophan or TrpR or Trp-tRNA
Function: Tryptophan Biosynthesis
Category: Amino Acid and Nucleotide Biosynthesis
Overlap with the known regulon: precision 82%, recall 50%
Method: independent component analysis of an RNA expression compendium
Expression variance explained: 0.00%

Member genes:
- trpA (b1260): tryptophan synthase subunit alpha [Amino acid transport and metabolism]
- trpB (b1261): tryptophan synthase subunit beta [Amino acid transport and metabolism]
- trpC (b1262): fused indole-3-glycerol phosphate synthase/phosphoribosylanthranilate isomerase [Amino acid transport and metabolism]
- trpD (b1263): anthranilate synthase subunit TrpD [Nucleotide transport and metabolism]
- trpE (b1264): anthranilate synthase subunit TrpE [Amino acid transport and metabolism]
- aroH (b1704): 3-deoxy-7-phosphoheptulonate synthase, Trp-sensitive [Amino acid transport and metabolism]
- tyrA (b2600): fused chorismate mutase/prephenate dehydrogenase [Amino acid transport and metabolism]
- aroF (b2601): 3-deoxy-7-phosphoheptulonate synthase, Tyr-sensitive [Amino acid transport and metabolism]
- mtr (b3161): tryptophan:H(+) symporter Mtr [Amino acid transport and metabolism]
- tnaA (b3708): tryptophanase [Amino acid transport and metabolism]
- tnaB (b3709): tryptophan:H(+) symporter TnaB [Amino acid transport and metabolism]
